Acrodysostosis
Homo sapiens, DisGeNET, all sources

UMLS: C0220659
Class: Disease or Syndrome

Score 0.3 or more (2):
PDE4D, PRKAR1A

Score below 0.1, mostly text-mined (29):
ADRA1A ADRA2B APRT BRS3 EDNRA GPR42 MFAP1 PDE4A PTH SSTR4 LPAR2 CXCR6 ACKR3 CREB1 ENO1 GNAS PDE3A FZD4 LPAR3 PREX1 LGR6 MRGPRX3 MRGPRX4 GPR151 OXER1
GPRC6A MRGPRX1 VN1R17P GPR166P
